Disease: Colorectal Neoplasms
Species: Homo sapiens
Database: DisGeNET, all sources
UMLS: C0009404
Class: Neoplastic Process

Score 0.3 or more (279):
APC CTNNB1 MMP2 TP53 DPYD TYMS BRAF CDH1 EGFR KRAS SMAD4 PIK3CA TCF7L2 GREM1 CCND2 BMP4 KLF5 SMAD7 NRAS BOC BCL2 CHD1 LPAR1 FEN1 IGF2
SMAD3 SMAD9 MLH1 MSH2 MTHFR POLE PTGS2 SLCO2A1 TGFB1 FADS2 POLD3 TET2 ZMIZ1 NXN HHIP RHPN2 VTI1A TMEM238L MYC TNF DCC GSTM1 MMP1 PPARG CHEK2
TYMP BIRC5 AKT1 CXCL8 TGFBR1 UMPS ERCC2 ESR2 GUCY2C NME1 ABCB1 SFRP2 AURKA TLR4 MLH3 BUB1B MKI67 ODC1 SFRP1 AXIN2 PROM1 EXO1 ABCG2 RNF43 ADH1B
ALDH2 CSF2 CYP1A2 CYP2A6 IGFBP3 TLR2 TNFSF10 SELENBP1 YAP1 WIF1 AMACR PYCARD PARP1 ATP7B BMP2 BUB1 CASP8 ABCC2 CYP1B1 NQO1 EPHA1 FPGS GATA4 GRIN2A HOXD9
KDR MAF NR4A2 RET SFRP4 SFRP5 SLC19A1 SOD2 SRC TK1 UNG PAX8 TP63 GGH DCLK1 CD226 STRAP SLCO1B3 EVL AKR1B10 SOX17 GALNT12 ZKSCAN3 GATA5 FLCN
RASL11A ABCA1 ABCA3 ABCA4 AKT2 ABCD2 ABCC6 ARNT FOXL2 ZFP36L2 CALR CD9 CDH5 CDH7 CFTR COL7A1 HAPLN1 CTBP1 DHFR DPAGT1 EP300 EYA4 ETV1 FAT1 FBLN2
FBN2 EFEMP1 FGFR3 FHL3 FLNC GAPDH GPX4 GRID1 GSTM3 GUCY1A2 HOXD1 IFNA1 IFNA2 IL6ST KLHL27 FADS1 MMP9 ABCC1 MTRR NME2 NRCAM PGM1 ABCB4 SERPINB5 PMM2
POLD1 PPOX PRKCB PRKCE PRKD1 PTPRD ABCD3 ABCD4 ABCE1 RRM2 SELENOP SCG5 SPARC SULT2B1 ABCC8 TCN2 TFRC ICAM5 TXNRD1 TFPI2 ANP32A ARID1A LGR5 ABCB11 EIF3H
ABCC3 TNFSF13 NEURL1 ABCG1 ZNF432 STARD8 ABCC5 ABCB6 NAMPT TRIM28 CALCOCO2 ABCC4 APC2 ABCA10 ABCA9 ABCA8 KLF2 DLC1 GPNMB POSTN GNB5 TP53TG1 PPM1E NTNG1 KDM2A
ZNF292 SATB2 SYNE1 ABCB10 ABCA6 ABCA5 CBX5 LY96 CHD5 ABCA12 CABYR CNPPD1 CPAMD8 DONSON NT5C ING4 NUSAP1 PAIP2 DACT1 SH3TC1 XAF1 TRPM7 SLC22A15 ACKR3 JPH3
GNB4 LGR6 CDH22 BOLL CEBPA-DT SESN2 CABLES1 MTDH SFXN1 PPP1R14A LRRC3B CD109 CACUL1 PHETA1 ZNF569 ABCC13 ABCA13 AMZ2P1 RNF182 TCERG1L LAMA1 ABCB5 MIR106B MIR130B MIR26B
MIR93 MIR1271 MIR1273C LINC00673

Score 0.1 to 0.3 (179):
STAT3, DNMT1, CDKN2A, ERBB2, HK1, HRAS, NFE2L2, PDCD1, TXNIP, EPHB2, PTEN, GNAS, RAF1, MAP2K1, FBXW7, RHOA, B2M, CDH3, EDN1, ERBB3, FGFR2, MTOR, KCNH1, LRP1, LSAMP,
PTPN11, TBX3, HNF1B, MZF1, LRIG1, NAT2, SHROOM2, ATF1, CCND1, BMP5, BRCA2, MYRF, TMEM258, CD44, CDKN1A, CEACAM5, COL4A2, CREBBP, CYP17A1, DOCK3, EPHA5, ETV6, FKBP5, GATA3, GBA1LP,
MSH6, HIF1A, HLA-B, HLA-F, IDH1, IDH2, IL6, KRT8, LAMA5, LAMC1, SMAD6, MET, MGMT, MMP7, MRC1, MTX1, MUTYH, DRG1, NOS1, NOTCH4, GPR143, PIK3R1, POU5F1B, PPP2R1A, RAD51B,
RNF4, ATXN2, SLC22A3, TRPC6, VEGFA, XPO1, TFEB, CUBN, SYMPK, FAM193A, RNGTT, HERC2, GARRE1, SH2B3, ACTR1B, FRY, CLEC3A, SCAF8, RALY, PCNX1, PLCH1, MYO16, MACF1, CHRDL2, PNKD,
ZBTB20, OR1J2, BABAM1, LIMA1, TDP2, WWOX, RTEL1, ERAP1, L1TD1, TTC22, GPATCH1, PLEKHG6, ACOXL, CFAP44, MYNN, GNG12, EIF4ENIF1, PREX1, DIP2B, ELOVL5, TMBIM1, TNS3, CRTC3, BAALC, BICC1,
KCNIP4, SBF2, CABLES2, TMTC1, USHBP1, DRC8, UTP23, ACTRT3, SPSB2, TUBA1C, TOX2, SLC22A16, TANC1, TENM3-AS1, BTBD9, SLC25A26, POU2AF3, PIGU, PPP1R21, RIPOR3, CBLN2, NEK10, ZNF827, DENND5B, RETREG3,
HSPA12A, ZMIZ1-AS1, MAMSTR, FAM182A, DCBLD1, POU2AF2, FMN1, ECT2L, SLC6A18, COLCA1, LINC00511, LINC01121, CASC8, CDKN2B-AS1, MZF1-AS1, BAALC-AS1, RTEL1-TNFRSF6B, PCAT1, LINC00446, OBI1-AS1, PITX1-AS1, TMEM220-AS1, CCAT2, CRTC3-AS1, LINC01475,
LINC01500, CCND2-AS1, LRP1-AS, LINC01173

Score below 0.1, mostly text-mined (838):
MT-CO2, VDR, CDX2, ESR1, KRT20, MTCO2P12, FHIT, TIMP1, BAX, BCL2L1, CYP1A1, GSTP1, PLAU, SLC2A1, TERT, VEGFC, CXCR4, BBC3, MIR143, CDKN1B, KLF6, EGF, GAST, IGF1, IGF1R,
MDM2, MMP3, MSH3, MUC1, MUC5AC, PIK3CG, PMS2, RAC1, TCF4, TGFBR2, TIAM1, KLF4, NAT1, NR0B1, FAS, FASLG, CAV1, RUNX3, CDC42, GSTT1, MCC, MPZ, NFKB1, NOS2, PIK3CD,
PMP22, STK11, VIM, XRCC1, XRCC3, UNC5C, CLDN1, PTTG1, NTN1, PTP4A3, RASSF1, NOD2, MIR21, BAAT, BAG1, CASR, CDH17, CDX1, COL2A1, CYP2C9, E2F4, FAP, HDAC1, TNC, IL17A,
MMP11, MRE11, MUC2, PEBP1, PDGFRB, PIK3CB, MAPK1, PRNP, REG1A, SAT1, SDC1, SNAI1, TWIST1, CFLAR, ADIPOQ, TRAP1, KLRK1, TMEFF2, UGT1A7, UGT1A1, CHPT1, DHDDS, MACC1, ACVR2A, ADH1C,
ADM, ALOX15, APEX1, XIAP, APOE, AREG, ATF3, ATM, BRCA1, KLF9, TSPO, ADGRE5, CDK1, CDH13, CEACAM7, CHKA, CLDN7, CSK, CTLA4, DNMT3B, EPHA2, CTTN, ENG, EPHB4, EPHB6,
EPHX1, ERCC1, F3, XRCC6, SFN, GSN, HPGD, HTC2, ID1, IFNG, IL1B, IL4, TNFRSF9, ITGB2, KISS1, L1CAM, LAMC2, LCT, LEP, LGALS1, EPCAM, MAD2L1, MAGEA1, MCL1, MIF,
MT-CO1, CEACAM6, NOS3, NOTCH1, NTSR1, OGG1, PCNA, PER1, PKM, PLA2G2A, PLAUR, PLD2, PLK1, POLB, KLK6, PTBP1, PTCH1, PTGS1, PTPN13, RAD51C, RASGRF1, RB1, CXCL5, CXCL12, SKIL,
SNAI2, SOX2, SPINK1, ST14, SULT1A1, TFF1, TFF3, TGFA, THBS1, TOP1, TOP2A, TP73, TXN, UCHL1, CDK2AP1, FZD7, SOCS1, TNFSF9, CES2, MBD4, CLDN2, AIM2, PTGES, SCO2, GJC1,
RAD50, NDRG1, HSPH1, ZHX2, TBC1D9, FGF20, HPGDS, CD274, CHFR, DIABLO, SLC12A9, CTNNBIP1, MIB1, CSMD1, FSD1, FSD1L, REG4, SLCO6A1, DDX53, RSPO1, GSTK1, LIAT1, MIR31, MIR34A, CD24,
SERPINA3, ABL1, ACHE, ACO2, ACP1, ACTB, ACTG1, ACTG2, ADAM10, ADK, ADORA3, AGER, ALB, ALCAM, ALDH1A1, ALOX12, ALOX5, ALOX15B, ANG, APAF1, ARG1, ARHGDIA, ASS1, ATP6V0A1, ATR,
BAD, BAGE, BCAT1, BCHE, BCR, BGN, BLM, BMP3, BMP7, BNIP3, BSG, CA9, CA12, CASP1, CASP6, CBFB, CBR1, CD1A, CD14, CDC5L, CDC25C, CDK4, CDKN2B, CEBPB, CENPA,
CES1, CGA, CEACAM3, CHEK1, CHRM3, CHUK, CLIC1, TPP1, CCR5, CCR6, CCR7, COL1A2, COL4A5, COL4A6, MAP3K8, CLDN4, CLDN3, CRP, CRY1, CRY2, MAPK14, CSE1L, CSF1, CSTB, CTSB,
CTSD, CTSH, CTSL, CX3CR1, CYP2E1, CD55, ACE, DKC1, DPEP1, DPYSL2, SLC26A3, ATN1, DSC1, DSC2, DSC3, DUSP6, E2F1, S1PR1, EEF1A1, EEF1B2P2, MEGF8, EIF4A2, EIF5A, EMX2, EPHA4,
EPHB1, NR2F6, ERBB4, ETS1, ETV4, EXTL3, EYA1, FABP6, FANCD2, FCGR2A, FCGR3A, FES, FGF2, FGF7, FGFR1, FHL1, FOXM1, FLT4, FOLH1, FOLR1, FOLR2, FOS, FRZB, NR5A2, FUCA1,
FUS, FUT7, GATA1, GBP1, GFAP, B4GALT1, GH1, GHR, GJA1, GLB1, GCLC, GLI1, GNA11, CXCR3, GPX2, GSK3B, GSTT2, GUCA2A, HCRTR1, HDAC2, HGF, HIC1, HLA-A, HLA-C, HLA-G,
HMGB1, HMMR, HMOX1, NR4A1, HNF4A, HNRNPF, HES1, HSD11B1, HSD11B2, HSF1, HSP90AA1, HSPE1, ICAM1, ID4, IFNB1, IGFBP1, IL1RN, IL6R, CXCR1, CXCR2, IL13, IL18, IDO1, ING1, INSR,
PDX1, IRS1, ITGA4, ITGAM, JAK1, JUN, CD82, KCNH2, KIT, KLRC2, KRT7, KRT18, KRT19, LAMB3, RPSA, LCP1, LDLR, LEPR, LGALS3, LLGL1, LMAN1, LOX, LOXL2, LRP6, LTC4S,
LUM, TACSTD2, MARCKSP1, MAGEA3, MAL, MCM2, MCM7, MEP1A, SCGB2A2, KITLG, MHS6, CXCL9, MIP, NR3C2, MME, MMP10, MMP14, MOS, MPG, MPO, MSI1, MST1R, MTHFD1, MT-ND5, MYBL2,
MYCL, MYH11, MYO1A, MYOD1, HNRNPM, NBN, NDP, NF1, NF2, NFATC2, NFKBIA, NNMT, NOTCH3, NPAS2, NPR1, NTRK2, OPHN1, OXA1L, PA2G4, SERPINE1, PAK1, PAX2, PDGFB, PDGFRA, SERPINF1,
PGF, PGR, SLC25A3, PI3, SERPINE2, PIN1, PKLR, PLCG1, PLD1, PLG, FXYD3, PMAIP1, PMS1, PNN, SEPTIN4, POLR2F, PPARA, PPARD, PPP1R3A, PPP2R1B, PPT1, MAPK3, MAPK8, MAP2K2, MAP2K7,
PRODH, LGMN, PSMA7, PSMB8, PSMD9, PTGER4, PTK7, PTPRC, PTPRH, PXN, RAP1A, RARB, RBM3, RELA, RNF6, ROBO1, RORA, RPE65, RXRA, S100A4, S100A8, S100A9, S100A11, ATXN7, CCL20,
CCL21, SELE, SEMG1, SHH, ST6GAL1, SKI, SKP2, SLC1A5, SLC5A5, SLC16A1, SLIT1, HLTF, SNCG, SORD, SOS1, SOX4, SOX9, SP1, SPINT1, SPP1, SSTR2, ST13, STC1, SUV39H1, ADAM17,
TAPBP, HNF1A, TCF7, TRG, PPP1R11, TDG, CRIPTO, CRIPTO3, TFAP2A, NR2F2, TGIF1, THPO, TIMP2, TIMP3, TIMP4, NKX2-1, TJP1, TMPRSS2, TMSB4X, TNFRSF1B, TPD52, TRO, TNFRSF4, UVRAG, VCP,
EZR, WNT1, WNT2, WRN, XPC, YES1, USP7, SLC39A7, PDHX, SSPN, HMGA2, SMC1A, AXIN1, SPARCL1, SRPX, RECK, RASAL1, IFITM1, BCAS1, RFXANK, TNKS, BECN1, ADAM23, TNFRSF6B, TNFRSF10B,
TNFRSF10A, NRP2, NRP1, HDAC3, KSR1, PER2, BCL10, MBD2, HSPB3, TAF1B, CLDN12, CLDN8, DNAJA3, SLC16A4, SMC3, ARHGEF2, SLC16A7, GCNT3, ADGRG1, CD83, EFTUD2, SLIT2, KL, NHERF1, HAND1,
NCR1, FHL5, RPH3AL, GDF15, H6PD, CLOCK, RIN1, NCOR1, SART3, RASSF2, RB1CC1, GAB2, NUAK1, FGF19, CASP8AP2, BCL2L11, PTPRU, ACTR2, ARL4C, WASF2, GDF11, AKR1A1, CNPY2, TUBB3, MAD2L2,
HOXB13, GLRX3, OLFM4, PDPN, STAG3, MASP2, GIPC1, NES, SEPTIN9, HPSE, TOMM34, CKAP4, KCNQ1OT1, KIF2C, KLK11, PIM2, ESM1, EMILIN1, CAPN10, HHLA2, FZD10, AKAP10, SLC6A14, PARK7, MGAT4A,
ACOT7, U2AF2, MGLL, RASA3, DKK1, KDM4B, PPRC1, SIK2, PHLPP1, SIK3, SLC39A14, SMUG1, PATZ1, CADM1, ARHGAP8, SPDEF, RHBDD3, PRDX5, NIPBL, PHGDH, ACAD8, LAMP3, LYPD3, DKK4, DKK3,
PDCD4, BHLHE22, TMEM97, SETD2, CNOT7, PSAT1, ADGRE2, CD209, FOXP3, ADIPOR1, ZDHHC9, RMDN1, LEF1, KCNK9, ARMCX1, UBR5, VTA1, LSR, HECA, NLK, TMEM8B, TREM1, ROBO4, DLL4, UGT1A6,
BTG4, RNF111, TRPM4, GIPC2, RMDN3, MOB1A, TNFRSF19, UBE2Q1, PRR5, SYBU, KDM4D, ENAH, PBK, WSB2, THSD1, RNF20, CTNNBL1, ASAH2, EIF5A2, MUC13, RETN, SLC2A4RG, RAD18, LXN, PDXP,
ADAMTSL3, CEMIP, PCDH10, TRMT9B, STIM2, TRIB3, HAMP, OVOL2, IL21, HRH4, TNN, RBSN, WDR13, NABP1, CENPH, DSCC1, ADIPOR2, RNASEH2B, NEIL1, MAP9, WDR76, PCNX2, TXNDC5, RNF146, RASSF5,
SOX7, DYNLRB1, SLC4A11, RSPO3, NKD1, CTU1, TRIM47, UBXN11, LEMD1, TTYH2, SAT2, IL17F, ARL11, CMTM3, TMIGD2, PPARGC1B, NANP, MUC15, DACT3, IL23R, RMDN2, SGO1, SLC5A8, DACT2, DNAJB1P1,
B3GNT6, SLC5A9, SPATA13, NEIL2, TRIM59, VWA2, ACTBL2, ACF, MIR106A, MIR126, MIR135A1, MIR145, MIR15A, MIR16-1, MIR203A, MIR212, MIR28, MIR29A, MIR34B, MIR34C, POTEKP, MIR135B, MIR20B, MIR410, MIR146B,
POTEM, PRB2, POTEF, HPP1, MIR675, HOTAIR, MIR1246, MIR1827, MIR1226, MIR663B, KLRC4-KLRK1, MIR6165, MIR8073
